Organism: Homo sapiens
Source: ChEA3 tissue library, skin
Content: genes co-expressed with the factor in samples of this tissue

Co-expressed genes (300):
MTCO1P27, RP11-815I9.5, HMGB1P19, PATE3, AC004920.2, CYP4A22, SNRPGP9, HIGD1AP1, SALL2, IGDCC3, RP11-640N20.1, HHIPL2, HYAL3, ZNF286B, IGFBPL1, KCNQ2, AC011290.5, NOC3L, NES, CACNG7, FGFBP3, CRMP1, TMEM151B, SOX3, FIGNL2,
LRRC4B, LY6G5B, BTBD17, RPL12P20, SEMA5B, RP3-520B18.1, CCDC177, TTYH1, WSCD1, CRB2, BRSK2, TUBB2B, SOX2, LRRC74BNL, RP11-834C11.7, SPSB4, THAP3, NXPH1, CRABP1, TAS2R13, TOX3, NLGN3, RHBDL3, COL2A1, TMEM121B,
RP11-332O19.2, RP11-158L12.2, CH17-39B16.1, NDUFA5P11, IGF2BP1, ZNF423, GREB1L, MEX3A, FGFR1, SHD, CBX2, CTNND2, POU3F4, EFNA2, CENPV, RCOR2, DPYSL5, PRTG, PTPRD, KANSL2, SEPTIN3, AC011295.1, RP1-290F12.3, NCAN, TRIM24,
UTP20, RP11-216N14.5, LRRC55, CAMKV, FAM131B, GBX2, PHF21B, NEURL1, UBFD1, AC005776.1, GFOD3P, PLPPR3, SCRT1, NKAIN1, POU3F2, TRAPPC13P1, KLHDC8A, RGMA, FAM171A1, PLCH1, OTULIN, RFX4, KRT18P31, TMEM132B, PDZD4,
ILDR2, MSI1, SOX1, CKB, APC2, SLC4A8, SOX11, SAMD14, SRIP2, MAGEL2, TUBA1A, KLHL23, NXPH2, APLP1, COX4I1P1, MMD2, CYP26A1, PRDM10, GAP43, PEG10, CPNE4, PRR36, HNRNPUP1, PTPRZ1, EN2,
MARCKSL1, CNTFR, AF013593.1, AP000347.4, GALNT17, PCDH8, DBX1, TEAD2, ZBTB12, PROM1, LRIG1, GNG4, LRRN1, ZSCAN1, ADD2, HDAC2, CELF3, RP11-364B14.3, CALB1, CACNG5, CTC-534B23.1, CAMSAP1, KIF5C, NEUROG2, FAM171A2,
ST8SIA2, RCN2, PPM1E, GALP, RP11-458F8.1, CTXN1, TMSB15A, DPYSL4, GAL3ST3, TENM3, NPRL2, MYH10, GLRXP1, MAGED4B, SMOC1, EFCC1, MTCO2P27, RP11-147I3.1, RND2, FXYD6, ZDHHC22, NASP, HRH3, NKAIN4, GPR19,
IGF2BP3, TMEFF1, GPC2, ADGRL2, CNPY1, RP11-1060J15.5, DCC, TMEM200C, CHST10, ZIC2, IPO9, BASP1P1, CELSR3, CTD-2347I17.1, SLC35E4, GLG1, PODXL2, COL26A1, TIMELESS, ADCYAP1R1, B4GALNT4, UNC13A, RP1-161N10.1, MTCL1, DPYSL3,
RBPMS2, EIF4A1P1, GPC4, CENPVL1, RP11-141O19.1, LRRTM3, PIPOX, ZNF532, MDK, SNAI1P1, PATZ1, SOX12, KIRREL2, KCNC1, ATP1A2, CNTNAP2, ALPL, ATP1A3, RPRML, SYT1, BCL9, TTBK1, GDF1, PCDH19, CYP27C1,
FZD7, PNMA2, EPCIP, IL17RD, HIP1, POU3F3, CD200, RP11-232D9.1, SNRPN, IGFBP2, VAT1L, GSX1, NIPSNAP1, CH17-262O2.2, CACNG4, PODXL, SLC2A3, KCNH8, LY6H, CTC-398G3.6, EHMT2, SPRY4, ZMYM3, CDH15, SMO,
FRMD8P1, SYT11, AC017078.1, LIN28B, ZNF317, ARID3B, IGLON5, ST6GALNAC5, KIF1A, DBN1, PSIP1, TAAR3P, HES3, SLC8A3, ENTREP2, NEFM, NEUROG3, GABRB3, DEPDC7, PDE9A, PCDHGB4, GREB1, HIC2, LMNB1, BRSK1,
MAPK8IP1, CRISPLD1, SALL4, DENND5B, NECAB2, ZIC3, TAFA4, GXYLT1P3, TRIM71, CARHSP1, PAX5, ZSCAN10, SYT6, MAGI1, IGSF1, PLEKHG4B, JPH4, PREX1, PHC1, RP11-290L1.4, LRRC3B, MACROH2A2, ISYNA1, KB-1205A7.1, FREM2

Transcription factor: SALL1 (spalt like transcription factor 1)
